Relations of Homo sapiens RANGAP1 in MSigDB transcription factor motif sets, through Pathway Commons

RANGAP1 has its expression controlled by GFI1; HNF1A; MYOD1; STAT1; STAT2; TCF3.